Gene list: enterocyte
Species: Homo sapiens
Database: Harmonizome dataset GeneRIF Biological Term Annotations
Description: Cell of the intestinal epithelium. (BRENDA Tissue and Enzyme Source Ontology, BTO_0000398)
Set type: biological term
Association: gene-biological term associations from literature-supported statements describing functions of genes
Measurement: association by literature curation

Genes (34):
CDX2, AGTR1, CDKN1A, PPARGC1A, ARG1, AGT, SLC30A7, ZNF148, MIR30C1, MUC17, NOS2, APC, LTF, IGFBP4, RBP2, A1CF, CFTR, PLG, HNF4A, RB1, TNF, FABP2, AKT2, MIR192, SLC30A5,
BNIP3, APOBEC1, SLC9A3, PTEN, GSTA1, TLR4, ABCB1, MAPK14, PIK3CG
